Vogt-Koyanagi-Harada syndrome
Homo sapiens, Enrichr library Rare Diseases AutoRIF Gene Lists

Set type: genes associated with a disease
Resource: https://amp.pharm.mssm.edu/geneshot/

Genes (205):
ABO ACE ADA ADO AGA AHR AKNA APCS APOE ATG10 ATG16L1 ATG2A ATG5 ATG7 BACH1 BACH2 BCL2 BCR BLTP1 BRAF BTLA C1orf141 C2 C3 C4A
C5 CASP3 CASP8 CCL1 CCL11 CCL17 CCL2 CCL5 CCR6 CD14 CD19 CD22 CD28 CD4 CD40 CD80 CD83 CD86 CEP43 CFB CFH CFI CIC CIITA CLEC16A
CTLA4 CXCL1 CXCL10 CXCL12 CXCL8 CXCL9 CYP24A1 CYP27B1 CYP2R1 DAP DCT DHCR7 DR1 EBI3 EDN3 EGR2 ERAP1 ERG ETS1 FAS FASLG FCRL3 FOXP3 FUS GATA3
GCA HLA-A HLA-B HLA-C HLA-DPB1 HLA-DQA1 HLA-DQB1 HLA-DRA HLA-DRB1 HLA-DRB4 HP ICAM1 IL10 IL12B IL12RB1 IL12RB2 IL13 IL15 IL17A IL17C IL17F IL18 IL18RAP IL2 IL21
IL23A IL23R IL27 IL2RA IL37 IL4 IL6 IL9 IRAK1 IRAK2 IRAK4 IRF3 IRF7 IRF8 IRGM IVL JAK1 JAK2 KIN KIR2DL2 KIR2DS2 KIR2DS3 KIR2DS4 KIR3DL1 KIT
LAT MAGEA3 MAL MAPK14 MAPK8 MARS1 MBP MICA MIF MITF MLANA MT3 MX2 MYD88 NAIP NLRP1 NLRP3 NMS NOD1 NOD2 NOS2 NOS3 OSM PDCD1 PMEL
POLE POMC PRKN PRSS1 PTPN22 REN RORC RPE RPS6KA4 SCT SLC6A11 SOCS1 SOCS2 SOCS3 SOCS5 SRF SRI STAR STAT1 STAT3 STAT4 SUMO4 TAB2 TBX21 TES
TGFBR3 THBS1 TLR1 TLR10 TLR2 TLR3 TLR4 TLR5 TLR6 TLR7 TLR8 TLR9 TNF TNFAIP3 TNFSF15 TNFSF4 TNFSF8 TNIP1 TRAF3IP2 TRAF5 TSC1 TYR TYRP1 UBAC2 UBLCP1
ULK1 VDR VEGFA VIP ZNF365
